# oxidoreductase activity, acting on the CH-NH group of donors

Organism: Canis lupus familiaris
Source: Gene Ontology annotations
Aspect: molecular function
Evidence codes: IEA electronic annotation

Catalysis of an oxidation-reduction (redox) reaction in which a CH-NH group acts as a hydrogen or electron donor and reduces a hydrogen or electron acceptor.

Genes annotated directly (1):
- PRODH2 (proline dehydrogenase 2): enables, IEA

Further genes annotated to more specific terms (30):
- A0A5F4C1E3
- A0A8I3MZN5
- A0A8I3NWY7
- A0A8I3RQM2
- A0A8I3SBH2
- AASS (aminoadipate-semialdehyde synthase)
- AIFM2 (AIF family member 2)
- ALDH1L1 (aldehyde dehydrogenase 1 family member L1)
- ALDH1L2 (aldehyde dehydrogenase 1 family member L2)
- ALDH4A1 (aldehyde dehydrogenase 4 family member A1)
- BLVRB (biliverdin reductase B)
- CRYM (crystallin mu)
- DHFR (dihydrofolate reductase)
- DMGDH (dimethylglycine dehydrogenase)
- ETFDH (electron transfer flavoprotein dehydrogenase)
- LOC477562 (proline dehydrogenase 1, mitochondrial)
- MTHFD1 (methylenetetrahydrofolate dehydrogenase, cyclohydrolase and formyltetrahydrofolate synthetase 1)
- MTHFD1L (methylenetetrahydrofolate dehydrogenase (NADP+ dependent) 1 like)
- MTHFD2 (methylenetetrahydrofolate dehydrogenase (NADP+ dependent) 2, methenyltetrahydrofolate cyclohydrolase)
- MTHFD2L (methylenetetrahydrofolate dehydrogenase (NADP+ dependent) 2 like)
- MTHFR (methylenetetrahydrofolate reductase)
- NOXRED1 (NADP dependent oxidoreductase domain containing 1)
- PAOX (polyamine oxidase)
- PIPOX (pipecolic acid and sarcosine oxidase)
- PYCR1 (pyrroline-5-carboxylate reductase 1)
- PYCR2 (pyrroline-5-carboxylate reductase 2)
- PYCR3 (pyrroline-5-carboxylate reductase 3)
- QDPR (quinoid dihydropteridine reductase)
- SARDH (sarcosine dehydrogenase)
- SMOX (spermine oxidase)

Identifier: GO:0016645
Parent terms: is a oxidoreductase activity
Child terms with annotated genes: oxidoreductase activity, acting on the CH-NH group of donors, NAD or NADP as acceptor (22); oxidoreductase activity, acting on the CH-NH group of donors, oxygen as acceptor (3); oxidoreductase activity, acting on the CH-NH group of donors, quinone or similar compound as acceptor (4); oxidoreductase activity, acting on the CH-NH group of donors, flavin as acceptor (2)
